transforming growth factor beta receptor signaling pathway (GO:0007179)
Homo sapiens, miEAA, GO Annotations mature

microRNAs (5):
- hsa-miR-30a-3p
- hsa-miR-21-5p
- hsa-miR-212-3p
- hsa-miR-26a-5p
- hsa-miR-183-5p
